microRNA set: CHST12
Species: Homo sapiens
Database: miEAA, miRTarBase mature

microRNAs (27):
hsa-miR-541-3p, hsa-miR-1976, hsa-miR-6766-5p, hsa-miR-6731-5p, hsa-miR-26b-5p, hsa-miR-4728-5p, hsa-miR-215-5p, hsa-miR-1228-5p, hsa-miR-25-5p, hsa-miR-4767, hsa-miR-497-3p, hsa-miR-654-5p, hsa-miR-3175, hsa-miR-6777-3p, hsa-miR-6747-3p, hsa-miR-658, hsa-miR-6832-5p, hsa-miR-4722-3p, hsa-miR-6715a-3p, hsa-miR-122-5p, hsa-miR-8085, hsa-miR-192-5p, hsa-miR-5189-3p, hsa-miR-6727-3p, hsa-miR-411-5p,
hsa-miR-6756-5p, hsa-miR-483-3p
